Organism: Homo sapiens
Source: Harmonizome dataset CCLE Cell Line Proteomics
Set type: cell line
Association: gene-cell line associations by differential expression of genes across cell lines
Measurement: protein expression by mass spectrometry

Genes (319):
PLIN2, NELL1, RAB39B, ZNF703, PEX7, ORC1, CDH6, ZMAT3, CCDC88C, MFGE8, SIRPA, SCO2, ATP5F1E, HERC5, TIMP3, TSPAN3, WDR77, RMDN2, FADS1, BOLA3, STK38L, MSI1, HPS4, COL4A2, DPP4,
ATP13A2, SS18L2, RLIM, NFIC, HNRNPAB, ADCY6, NUP42, PRORP, TMX4, NDUFA11, MAK16, TBK1, OASL, SMOC1, RPL35, ZFP91, LDHB, SIRAL2, SNX3, RELB, VMA22, CFDP1, KBTBD4, TENM2, RNF138,
LXN, PSMD3, SYNJ2, SCHIP1, STX2, WASL, ACAT2, NDUFS1, ASF1A, RBM45, NUTF2, WASHC2C, SLC25A44, YRDC, EIF2AK2, SORBS3, PTPN13, LAMC1, AFG3L2, MTMR9, HLA-A, RAMAC, ADAT2, ALMS1, PRPF40A,
RABGGTA, KMT2B, SOX2, QSER1, NDUFB3, PTGR3, MAPK9, IQGAP3, ANKRD52, LUZP1, ZNF655, DDX3Y, CEP55, FBXO21, SLC7A1, WIZ, MZB1, WDR18, ST13, RFTN1, CARD16, DHTKD1, PREPL, ELP1, MAN2B2,
SLC7A6OS, DBN1, OSGEPL1, CENPF, DNAJC10, TMEM248, MAP4, SYTL2, SCFD1, RRM2, MRPL16, MFSD6, KLC4, ZPR1, GNAI3, ALG1, MTM1, MYL9, PITX1, POLR2H, SYNPO, ARID3A, CKS1B, BRD4, ATP5F1B,
NUCB1, SLC25A35, GTF3C5, DYRK1A, NEDD4L, MCM6, MRPL48, NDUFS7, CRACD, FNIP1, TFAM, AAAS, PUS3, HGF, VANGL1, STAT5B, IKZF3, DCAF8L2, MIDEAS, FYN, RGS19, IKBIP, ASH1L, INAVA, LRRC8E,
BCAS2, PET100, NCAPH, LRRC20, PKNOX1, TCEA3, CHMP2A, PARK7, RFX7, ITPKB, SOAT1, HBS1L, ZNF362, RSF1, SUPT4H1, HPCAL1, CCDC59, NT5DC3, CHST12, UBE2A, CHKB, IMPDH2, CDK5RAP1, CHPF2, MAP1S,
ACTBL2, TRIP12, GPKOW, ACOT2, PPID, CENPS, SENP1, UBAP2L, ABCC4, UBA52, HEATR3, SEPTIN6, HMGCS1, CHMP5, RSRC2, ATP2A2, DHX35, HAUS4, ALCAM, C3orf38, PUS7, APBB1, BTF3L4, RSL24D1, INTS13,
CALB2, DHX15, TOP3A, CDC5L, EPPK1, RPL38, HIKESHI, RMI2, INPP1, NEDD8-MDP1, ACLY, CPSF6, CYC1, RPL15, XRCC1, ACTN1, AZI2, CMSS1, DYNC1LI2, TIMMDC1, SEC24D, TFR2, ENAH, MAP4K4, TMEM135,
NGFR, GTF2H3, PURB, RPLP0, CEP43, NCAM1, HADHB, PSMD8, MRPL11, TAF7, CHEK1, NDUFB6, PROS1, CFL2, TTC21B, RPA3, APOBEC3B, MCM4, NT5E, C9orf40, PLCB1, SPCS2, CLIP2, CPLX1, MYO5A,
CCNT1, RIPK1, CDC25C, MEIS1, FLI1, TIMM8B, IFRD1, ALDH1L1, ACBD3, CTNNB1, ZNF48, RAPSN, MED28, DPH6, TAF1B, NOP14, HMOX2, SLC50A1, HYCC1, XYLB, TAF6, SF3A3, FAM20B, ALG13, ROMO1,
USP7, MICAL3, SEC61A1, GPRASP2, LLGL2, DIPK2A, IFT20, CDV3, KLHDC4, CAV2, PSMA6, MCTS1, SPEN, COMMD3-BMI1, CIAO1, ZBTB1, RPL24, PDE8A, FBLIM1, EVI2B, HSPA8, UXS1, DAP, HOOK3, TACC3,
BSG, TICAM2, CEP170, TUB, OIP5, CARS1, TRIP10, VILL, PAG1, UBLCP1, STEEP1, PABPC1, PRPS1, SNRNP27, AP5M1, SLC6A6, RIOK3, UPRT, NCEH1

Set: KP2_PANCREAS
Pancreatic Adenocarcinoma cell line (Cancer Cell Line Encyclopedia)
Link: https://depmap.org/portal/cell_line/KP2_PANCREAS
